Gene list: procr
Species: Homo sapiens
Database: Harmonizome dataset GeneRIF Biological Term Annotations
Description: protein C receptor, endothelial. The protein encoded by this gene is a receptor for activated protein C, a serine protease activated by and involved in the blood coagulation pathway. The encoded protein is an N-glycosylated type I membrane protein that enhances the activation of protein C. Mutations in this gene have been associated with venous thromboembolism and myocardial infarction, as well as with late fetal loss during pregnancy. The encoded protein may also play a role in malarial infection and has been associated with cancer. [provided by RefSeq, Jul 2013] (NCBI Entrez Gene Database, 10544)
Set type: biological term
Association: gene-biological term associations from literature-supported statements describing functions of genes
Measurement: association by literature curation

Genes (2):
PROC, PROCR
